Organism: Canis lupus familiaris
Source: miRDB v6.0
Method: targets predicted by MirTarget, scored from 50 to 100; a score above 80 is most likely real

Predicted targets, score 80 to 90 (23):
PGF, TSPAN17, GPATCH8, CGNL1, FBN1, EIF5B, RAD54L, SLC2A10, VPS53, TEK, PCDH9, OAS1, ATF6, MRTFA, CLXN, ATP1B4, MRPL20, CRY2, SERPINE1, NLRC3, SH2D3A, GPR176, CACNG1

Predicted targets, score 90 to 100 (10):
CYP1A1, LMOD3, CPN1, ALOX15B, SHMT1, ARNT2, ZYG11B, INPP1, LIMA1, PSMA5

Transcript models since retired from RefSeq, score 80 or more (65):
XM_003434130, XM_003435424, XM_003639610, XM_003640033, XM_005618416, XM_005620007, XM_005620142, XM_005620443, XM_005620444, XM_005620896, XM_005622836, XM_005624021, XM_005624081, XM_005624392, XM_005624393, XM_005624394, XM_005624395, XM_005628988, XM_005629372, XM_005629465, XM_005632272, XM_005632294, XM_005635136, XM_005638228, XM_005638456,
XM_005639739, XM_005639740, XM_005639741, XM_005639743, XM_005639745, XM_005641568, XM_005642062, XM_014107924, XM_014109569, XM_014109635, XM_014109636, XM_014109638, XM_014111205, XM_014111994, XM_014112479, XM_014112480, XM_014113340, XM_014113811, XM_014114124, XM_014114662, XM_014115182, XM_014115262, XM_014116064, XM_014116066, XM_014116242,
XM_014116277, XM_014116429, XM_014116517, XM_014116518, XM_014116665, XM_014116832, XM_014117082, XM_014117274, XM_014117336, XM_014119771, XM_014119772, XM_014120827, XM_544699, XM_545212, XM_856960

microRNA: cfa-miR-8819
